# Transport of the SLBP Dependant Mature mRNA

Organism: Homo sapiens
Source: Harmonizome dataset Reactome Pathways
Set type: pathway
Association: protein-pathway associations from curated pathways
Measurement: association by literature curation

Genes (33):
- NUP98 (nucleoporin 98 and 96 precursor)
- RAE1 (ribonucleic acid export 1)
- SLBP (stem-loop histone mRNA binding protein)
- TPR (translocated promoter region, nuclear basket protein)
- NUP205 (nucleoporin 205)
- NUP210 (nucleoporin 210)
- RANBP2 (RAN binding protein 2)
- POM121 (POM121 transmembrane nucleoporin)
- NUP160 (nucleoporin 160)
- NUP155 (nucleoporin 155)
- EIF4E (eukaryotic translation initiation factor 4E)
- NUP35 (nucleoporin 35)
- AAAS (aladin WD repeat nucleoporin)
- NUP54 (nucleoporin 54)
- NUP153 (nucleoporin 153)
- NUP214 (nucleoporin 214)
- NUP133 (nucleoporin 133)
- NUP37 (nucleoporin 37)
- NUP107 (nucleoporin 107)
- NUP85 (nucleoporin 85)
- NUP42 (nucleoporin 42)
- NUP50 (nucleoporin 50)
- NXF1 (nuclear RNA export factor 1)
- NUP188 (nucleoporin 188)
- NUP58 (nucleoporin 58)
- ALYREF (Aly/REF export factor)
- NUP88 (nucleoporin 88)
- NUP43 (nucleoporin 43)
- NCBP2 (nuclear cap binding protein subunit 2)
- NUP62 (nucleoporin 62)
- NUP93 (nucleoporin 93)
- NCBP1 (nuclear cap binding protein subunit 1)
- SEH1L (SEH1 like nucleoporin)

Link: http://www.reactome.org/PathwayBrowser/#/R-HSA-159230
